# GRHL3

Organism: Homo sapiens
Source: Enrichr library Enrichr Submissions TF-Gene Coocurrence
Set type: genes that most often occur with a transcription factor in gene lists submitted by users
Resource: http://amp.pharm.mssm.edu/Enrichr

Genes (299):
ABCA1, ABCA12, ABLIM1, ABTB3, ADGRG1, ADM, AHNAK, AHNAK2, ALDH1A3, ALDH3A1, ALDH3B2, ANK1, ANK3, ANXA1, AQP3, ARID5B, ASS1, ATF3, ATP1B1, ATP2B4, AURKB, BCL11B, BCL3, BCL6, BHLHE40,
BMP4, BMP7, BTG2, CA2, CASZ1, CCN1, CCN2, CCND1, CD44, CD55, CD9, CDC20, CDH1, CDH3, CDKN1A, CDKN2B, CELSR1, CGN, CHEK2, CITED2, CLCA2, CLDN1, CLDN4, CLDN7, CLU,
COBL, COL1A1, COL5A1, CPA4, CRABP2, CRYBG2, CSTB, CXCL10, CXCR4, CYP1B1, DDIT4, DDR2, DHRS3, DLC1, DMKN, DSC2, DSC3, DSG3, DSP, DUSP1, DUSP10, DUSP4, DUSP5, DUSP6, EDN1,
EFNA1, EGLN3, EGR1, EHF, ELF3, EMP1, ENC1, EPAS1, EPCAM, EPHA2, EPHA4, EPHB3, EPN3, ERBB3, ERRFI1, ESRP1, ETV4, F2RL1, F3, FABP5, FADS1, FBN2, FBXO32, FGFBP1, FGFR1,
FGFR2, FGFR3, FHL2, FMO4, FN1, FOS, FOSB, FOSL1, FOSL2, FOXQ1, FST, FXYD3, GADD45A, GATA3, GDF15, GJA1, GJB2, GJB3, GJB5, GPNMB, GPRC5A, GPX3, GRHL1, GRHL2, GSN,
H19, HES1, HHAT, HMOX1, HOOK1, HOOK2, HOPX, HSPB1, HSPB8, HSPG2, ICAM1, ID1, ID2, ID3, IER3, IER5, IFFO2, IGFBP3, IGFBP5, IL1RN, INHBA, IRF6, ITGB4, JAG1, JUN,
JUNB, JUP, KCNK1, KCTD11, KIAA1217, KIF26B, KLF4, KLF5, KLF6, KLK10, KRT15, KRT16, KRT17, KRT18, KRT19, KRT23, KRT5, KRT7, KRT8, KRT80, LAD1, LAMA3, LAMB3, LAMC2, LCN2,
LGALS12, LGALSL, LIPG, LMO7, LOXL2, LPAR1, LRIG1, LY6D, LYPD3, LYPD6B, MAFB, MAL2, MELTF, MKI67, MLF2, MME, MMP9, MPZL2, MRTFA, MSX2, MYC, MYOF, NAV2, NCOA3, NDRG1,
NECTIN1, NECTIN4, NFIA, NIBAN1, NOTCH1, NOTCH3, NRP2, NUPR1, OVOL1, PAEP, PCDH1, PCDHB16, PERP, PHLDA1, PHLDA3, PKP1, PLAU, PLEKHG1, PLK2, PMAIP1, PMEPA1, PPL, PRDM1, PRG2, PRKCSH,
PRSS8, PTGES, PTGS2, PTP4A3, PTPRF, PTPRU, PXDN, RAB25, RARG, RBM47, RGS16, RHOU, RIPK4, RRM2, S100A14, S100A2, S100A8, S100A9, SCEL, SCNN1A, SDC1, SDC4, SEMA3C, SERPINB2, SERPINB5,
SERPINB8, SERPINE1, SERPINE2, SFN, SGK1, SLC2A1, SLC2A3, SLC7A11, SLC7A5, SLPI, SMAD6, SMIM29, SOCS3, SORL1, SOX2, SOX9, SPP1, SPRR1A, ST14, STC2, SULF2, SULT2B1, TACSTD2, TCEA3, TENT5B,
TFAP2A, TFAP2C, TFCP2L1, TGFA, TGFBI, TGM1, THBS1, TINAGL1, TMEM40, TMEM45B, TMPRSS4, TNC, TNFAIP2, TRIM29, TXNIP, UNC5B, UPP1, VCAN, VSIG2, WNT4, WNT5A, ZFHX3, ZFP36L1, ZNF750
